Disease: acatalasia
Species: Saccharomyces cerevisiae S288C
Database: Alliance of Genome Resources disease annotations
Description: A peroxisomal disease characterized by loss of catalase activity in erythrocytes that has material basis in homozygous mutation in the CAT gene on chromosome 11p13.
Identifier: DOID:2582
Synonyms: acatalasemia; Acatalasemia Japanese Type; Acatalasemia Swiss Type; Catalase Deficiencies; Catalase Deficiency; CAT-RELATED CONDITION
Parent terms: is a peroxisomal disease
Evidence codes: IEA electronic annotation

Associated genes (2):
- CTA1 (catalase A): implicated via orthology, IEA based on CAT (Hsa), Cat (Mmu)
- CTT1 (catalase T): implicated via orthology, IEA based on CAT (Hsa), Cat (Mmu)
